Compound: PD183318
Species: Homo sapiens
Database: Probes & Drugs

Targets (5):
- HTR2C (5-hydroxytryptamine receptor 2C): biochemical pActivity 5.9
- HTR2A (5-hydroxytryptamine receptor 2A): biochemical pActivity 6.3
- ADRA2C (adrenoceptor alpha 2C): biochemical pActivity 6.19
- ADRA2A (adrenoceptor alpha 2A): biochemical pActivity 6.19
- ADRA2B (adrenoceptor alpha 2B): biochemical pActivity 6.19
